MYH6 (Homo sapiens): relations recorded in curated interaction databases

MYH6 interacts with ABTB2 (BioGRID) [PMID 33961781]; ACTN2 (BioGRID) [PMID 26344197]; BAG3 (BioGRID) [PMID 27034027]; BDP1 (IntAct/BioGRID) [PMID 26496610]; BRD1 (IntAct/BioGRID) [PMID 26496610]; CALCOCO1 (BioGRID) [PMID 29187741]; CALCOCO2 (BioGRID) [PMID 29187741]; CDK3 (BioGRID) [PMID 36736316]; CFTR (IntAct/BioGRID) [PMID 26618866]; COPE (IntAct/BioGRID) [PMID 26496610]; DCAF1 (IntAct/BioGRID) [PMID 26496610]; DOCK6 (IntAct/BioGRID) [PMID 26496610]; DYRK1A (BioGRID) [PMID 30979931]; EDRF1 (IntAct/BioGRID) [PMID 26496610]; ELOC (IntAct/BioGRID) [PMID 26496610]; ESR1 (BioGRID) [PMID 29187741]; FBXO31 (IntAct/BioGRID) [PMID 26496610]; FOXA1 (BioGRID) [PMID 30572598]; GJA1 (BioGRID) [PMID 35391932]; HIF1A (IntAct/BioGRID) [PMID 28514442, 33961781]; HMGN1 (IntAct/BioGRID) [PMID 26496610]; HSPB2 (IntAct/BioGRID) [PMID 26465331]; HSPB8 (IntAct/BioGRID) [PMID 32707033]; ITPRIPL2 (IntAct/BioGRID) [PMID 26496610]; LATS1 (BioGRID) [PMID 33961781].
MYH6 interacts with LRRC39 (IntAct) [PMID 20847312]; LZTR1 (BioGRID) [PMID 33961781]; MAP2K3 (IntAct/BioGRID) [PMID 26496610]; MBP (IntAct/BioGRID) [PMID 26496610]; MCM2 (BioGRID) [PMID 25963833]; MCM3AP (IntAct/BioGRID) [PMID 26496610]; MSX2 (BioGRID) [PMID 35356984]; MYBBP1A (IntAct/BioGRID) [PMID 26496610]; MYH3 (BioGRID) [PMID 33961781]; MYL7 (BIND) [PMID 15735645]; NEURL2 (BioGRID) [PMID 35551201]; NSF (IntAct/BioGRID) [PMID 26496610]; OPTN (BioGRID) [PMID 25859013]; PIGS (IntAct/BioGRID) [PMID 26496610]; POLR2A (BioGRID) [PMID 29187741]; PPP1CA (IntAct) [PMID 25593058]; PRKACB (IntAct/BioGRID) [PMID 32707033]; PRKAG2 (IntAct/BioGRID) [PMID 32707033]; SMYD2 (IntAct) [PMID 17353931]; SORT1 (IntAct/BioGRID) [PMID 26496610]; SPICE1 (IntAct/BioGRID) [PMID 26496610]; SPTY2D1 (IntAct/BioGRID) [PMID 26496610]; STK3 (BioGRID) [PMID 36736316]; STK4 (BioGRID) [PMID 36736316]; TMEM132A (IntAct/BioGRID) [PMID 26496610].
MYH6 interacts with TMSB4X (IntAct/BioGRID) [PMID 26496610]; TNNI1 (BioGRID) [PMID 26344197]; TPM1 (BioGRID) [PMID 26344197]; TPM2 (BioGRID) [PMID 26344197]; TRIM6 (BioGRID) [PMID 31992359]; TRIM63 (BioGRID) [PMID 23695783]; TRIP11 (IntAct/BioGRID) [PMID 26496610]; UMPS (IntAct/BioGRID) [PMID 26496610]; USP24 (IntAct/BioGRID) [PMID 26496610].